GO term: cellular response to cadmium ion
Species: Danio rerio
Database: Gene Ontology annotations
Description: Any process that results in a change in state or activity of a cell (in terms of movement, secretion, enzyme production, gene expression, etc.) as a result of a cadmium (Cd) ion stimulus.
Identifier: GO:0071276
Synonyms: cellular response to cadmium
Parent terms: is a response to cadmium ion; is a cellular response to metal ion
Aspect: biological process
Evidence codes: IDA direct assay; ISS sequence or structural similarity

Genes annotated directly (2):
- sumo1 (small ubiquitin like modifier 1): involved in, ISS
- mtf1 (metal-regulatory transcription factor 1): acts upstream of or within, IDA PMID:24751692
